Organism: Mus musculus
Source: miEAA, GO Annotations indirect mature

microRNAs (259):
mmu-miR-466e-3p, mmu-miR-874-3p, mmu-miR-5100, mmu-miR-1839-5p, mmu-miR-3473a, mmu-miR-5127, mmu-miR-3110-5p, mmu-miR-1903, mmu-miR-701-5p, mmu-miR-466m-5p, mmu-miR-297a-5p, mmu-miR-3106-5p, mmu-miR-27a-3p, mmu-miR-105, mmu-let-7b-5p, mmu-miR-692, mmu-miR-362-3p, mmu-miR-706, mmu-miR-759, mmu-miR-34a-5p, mmu-miR-375-3p, mmu-miR-34c-5p, mmu-miR-804, mmu-miR-1927, mmu-miR-449b,
mmu-miR-24-3p, mmu-miR-148a-3p, mmu-miR-466q, mmu-miR-19b-3p, mmu-miR-1896, mmu-miR-669n, mmu-miR-764-3p, mmu-miR-30e-5p, mmu-miR-1199-5p, mmu-miR-212-3p, mmu-miR-125b-5p, mmu-miR-7013-3p, mmu-miR-465c-3p, mmu-miR-669m-3p, mmu-miR-298-5p, mmu-miR-1981-5p, mmu-miR-152-3p, mmu-miR-466b-3p, mmu-miR-302a-3p, mmu-miR-142a-5p, mmu-miR-96-3p, mmu-let-7d-5p, mmu-miR-214-3p, mmu-miR-1960, mmu-miR-344d-3p,
mmu-miR-200b-3p, mmu-miR-199b-3p, mmu-miR-883b-3p, mmu-miR-3082-5p, mmu-miR-124-3p, mmu-miR-1195, mmu-miR-742-3p, mmu-miR-1912-3p, mmu-miR-5135, mmu-miR-709, mmu-miR-425-5p, mmu-miR-294-3p, mmu-miR-342-3p, mmu-miR-185-5p, mmu-miR-451a, mmu-miR-128-3p, mmu-miR-199a-5p, mmu-miR-384-5p, mmu-miR-292a-5p, mmu-miR-1251-5p, mmu-miR-376b-3p, mmu-miR-431-5p, mmu-miR-291a-3p, mmu-miR-466e-5p, mmu-miR-363-5p,
mmu-miR-16-5p, mmu-miR-3078-5p, mmu-miR-465a-3p, mmu-miR-5101, mmu-miR-374c-5p, mmu-miR-132-3p, mmu-miR-216b-5p, mmu-miR-3473c, mmu-miR-26b-5p, mmu-miR-466f, mmu-miR-139-5p, mmu-miR-466a-5p, mmu-miR-151-5p, mmu-miR-7b-5p, mmu-miR-1187, mmu-miR-297c-5p, mmu-miR-703, mmu-miR-3071-5p, mmu-miR-669d-5p, mmu-miR-3969, mmu-miR-1b-5p, mmu-miR-122-5p, mmu-miR-466f-3p, mmu-miR-3100-3p, mmu-miR-7033-5p,
mmu-miR-205-5p, mmu-miR-30b-5p, mmu-miR-144-3p, mmu-miR-320-3p, mmu-miR-3065-5p, mmu-miR-296-3p, mmu-miR-466a-3p, mmu-miR-3471, mmu-miR-208a-5p, mmu-miR-146a-5p, mmu-miR-875-3p, mmu-miR-199a-3p, mmu-miR-381-3p, mmu-miR-5098, mmu-miR-466c-3p, mmu-miR-883a-3p, mmu-miR-344e-3p, mmu-miR-669e-5p, mmu-miR-873a-5p, mmu-miR-467f, mmu-miR-698-3p, mmu-miR-511-5p, mmu-miR-466i-3p, mmu-miR-3086-5p, mmu-miR-693-3p,
mmu-miR-155-5p, mmu-miR-7056-5p, mmu-miR-190a-5p, mmu-miR-411-5p, mmu-miR-883a-5p, mmu-miR-878-5p, mmu-miR-3470a, mmu-miR-3069-5p, mmu-miR-295-3p, mmu-miR-466n-3p, mmu-miR-27b-3p, mmu-miR-9-5p, mmu-miR-3968, mmu-miR-33-5p, mmu-miR-3112-5p, mmu-miR-664-3p, mmu-miR-654-3p, mmu-miR-3101-5p, mmu-miR-503-5p, mmu-miR-140-5p, mmu-miR-146b-5p, mmu-miR-135a-5p, mmu-miR-1192, mmu-miR-329-3p, mmu-miR-3098-5p,
mmu-miR-17-5p, mmu-miR-466h-5p, mmu-miR-106a-5p, mmu-miR-592-5p, mmu-miR-743a-3p, mmu-miR-669o-5p, mmu-miR-466l-5p, mmu-miR-324-3p, mmu-miR-3102-5p, mmu-miR-1264-3p, mmu-miR-669f-3p, mmu-miR-466n-5p, mmu-miR-26a-5p, mmu-miR-297b-3p, mmu-miR-335-3p, mmu-miR-466k, mmu-miR-150-5p, mmu-miR-340-5p, mmu-miR-669c-3p, mmu-miR-758-3p, mmu-miR-665-3p, mmu-miR-3059-5p, mmu-miR-5113, mmu-miR-301b-3p, mmu-miR-669m-5p,
mmu-miR-465b-3p, mmu-miR-134-5p, mmu-miR-876-5p, mmu-miR-1971, mmu-miR-302b-3p, mmu-miR-467g, mmu-miR-1188-5p, mmu-miR-466m-3p, mmu-miR-511-3p, mmu-miR-297b-5p, mmu-miR-1843b-5p, mmu-miR-541-5p, mmu-miR-10b-5p, mmu-miR-669c-5p, mmu-miR-434-3p, mmu-miR-466d-3p, mmu-miR-539-3p, mmu-miR-362-5p, mmu-miR-7663-3p, mmu-miR-712-5p, mmu-miR-149-5p, mmu-miR-466j, mmu-miR-302d-3p, mmu-miR-677-5p, mmu-miR-223-3p,
mmu-miR-30c-5p, mmu-miR-1198-5p, mmu-miR-30d-5p, mmu-miR-466p-3p, mmu-miR-20a-5p, mmu-miR-1933-3p, mmu-miR-5125, mmu-miR-339-5p, mmu-miR-669b-5p, mmu-miR-741-3p, mmu-miR-542-3p, mmu-miR-339-3p, mmu-miR-421-3p, mmu-miR-33-3p, mmu-miR-466p-5p, mmu-miR-3086-3p, mmu-miR-15a-5p, mmu-miR-3076-5p, mmu-miR-181a-5p, mmu-miR-1933-5p, mmu-miR-693-5p, mmu-miR-1929-5p, mmu-miR-713, mmu-miR-3089-5p, mmu-miR-129-5p,
mmu-miR-3074-2-3p, mmu-miR-219a-5p, mmu-miR-3103-3p, mmu-miR-743b-3p, mmu-miR-3087-3p, mmu-miR-495-3p, mmu-miR-466i-5p, mmu-miR-183-5p, mmu-miR-3470b, mmu-miR-1193-3p, mmu-miR-466l-3p, mmu-miR-377-3p, mmu-miR-3572-3p, mmu-miR-186-5p, mmu-miR-449c-5p, mmu-miR-10a-5p, mmu-miR-29a-3p, mmu-miR-34b-5p, mmu-miR-290a-5p, mmu-miR-882, mmu-miR-410-3p, mmu-miR-761, mmu-miR-504-5p, mmu-miR-148b-3p, mmu-miR-30a-5p,
mmu-miR-466o-3p, mmu-miR-188-5p, mmu-miR-673-5p, mmu-miR-449a-5p, mmu-miR-694, mmu-miR-343, mmu-miR-466d-5p, mmu-miR-133a-3p, mmu-miR-136-5p

microRNA set: G protein-coupled receptor signaling pathway (GO:0007186)
